acetyl-CoA transmembrane transport
Rattus norvegicus, Gene Ontology annotations

The process in which acetyl-CoA is transported across a membrane. Acetyl-CoA is a derivative of coenzyme A in which the sulfhydryl group is acetylated; it is a metabolite derived from several pathways (e.g. glycolysis, fatty acid oxidation, amino-acid catabolism) and is further metabolized by the tricarboxylic acid cycle. It is a key intermediate in lipid and terpenoid biosynthesis.

Identifier: GO:0035348
Synonyms: acetyl-CoA membrane transport
Parent terms: is a acetyl-CoA transport; is a purine-containing compound transmembrane transport
Aspect: biological process
Evidence codes: IBA biological aspect of ancestor; IEA electronic annotation; ISO sequence orthology; ISS sequence or structural similarity

Genes annotated directly (1):
- Slc33a1 (solute carrier family 33 member 1): involved in, IEA; ISS; IBA; ISO
